hepatic stellate cell activation
Homo sapiens, miEAA, miRPathDB GO Biological process mature

microRNAs (2):
- hsa-miR-34c-5p
- hsa-miR-433-5p
